Organism: Homo sapiens
Source: Probes & Drugs

Targets (12):
- AMPC: biochemical pActivity 5.15
- CHRM1 (cholinergic receptor muscarinic 1): modulator; biochemical pActivity 6.39; cellular pActivity 6.92
- CHRM2 (cholinergic receptor muscarinic 2): biochemical pActivity 6.78; cellular pActivity 6.8
- CHRM3 (cholinergic receptor muscarinic 3): antagonist; biochemical pActivity 6.72; drug target
- CHRNA4 (cholinergic receptor nicotinic alpha 4 subunit): biochemical pActivity 4.79
- CYP2D6 (cytochrome P450 family 2 subfamily D member 6 (gene/pseudogene)): biochemical pActivity 4.9
- HRH1 (histamine receptor H1): biochemical pActivity 5.54
- HTR2A (5-hydroxytryptamine receptor 2A): cellular pActivity 4.72
- HTR2B (5-hydroxytryptamine receptor 2B): cellular pActivity 4.54
- HTR3A (5-hydroxytryptamine receptor 3A): biochemical pActivity 5.21
- KCNH2 (potassium voltage-gated channel subfamily H member 2): biochemical pActivity 6.73
- LMNA (lamin A/C): biochemical pActivity 4.85

Compound: DIPHEMANIL
